Organism: Homo sapiens
Source: ChEA3 tissue library, pancreas
Content: genes co-expressed with the factor in samples of this tissue

Co-expressed genes (300):
MCFD2, TMEM106B, WDR89, USP46, MIB1, PDE12, DNAJC3, ZYG11B, SMU1, NXPE3, NRSN1, PGM3, DNAJC14, SLC39A9, CYB5R4, ACADSB, FPGT-TNNI3K, SLC35A5, FAM135B, ADCYAP1R1, CAND1, NEGR1, IBTK, HSPA13, ZNF329,
ALG11, TOR1AIP2, SPATA31D5P, EXOC8, USP17L7, PLCG2, CAPS2, CECR7, ANKEF1, SLC9D1, DLGAP2, ASB4, SLC7A15P, NAPG, AVL9, ECPAS, EIF4A2, PPIP5K2, EIF4B, GFPT1, KCNA2, USP17L2, RGPD8, STK33, PALS2,
RP11-12A20.6, NOBOX, DNM1P51, TCAF2, PPM1H, DYRK1A, PPEF2, ZDBF2, DNM1P34, RRAGD, PCSK5, ZNF844, SEL1L, LRTM2, ROCK1P1, GADL1, ADH4, SPATA31E2P, RP11-395L14.13, IL6RP1, MYH13, CHAT, ACSM5P1, ZRANB1, ZNF365,
MYO5BP3, UFM1, SUCLG2P4, MYO18B, MED9, FREM3, ERVW-1, NPAP1P4, SPCS3, ATRNL1, KLF8, DNAH11, LINC02693, OR4B1, SHC4, CT476828.20, KCNA1, ATP6V1A, ZAN, AC009299.4, AC008072.1, USP17L23, FEM1B, PCBP3, HLA-L,
C16orf96, C4orf50, ABCD1P2, RP11-554D14.1, COPB1, SOCS7, OR11A1, SPATA31A3, PATE4, SPATA31E1, RAB33B, ARPP19, RP11-104C4.2, DUX4L26, DNAJC10, MYORG, MCF2L2, CLASP2, OR4A21P, RP11-402K9.1, FOCAD, AL023806.1, LEMD3, CT476828.21, CT476828.5,
TCP10L3, OTOG, RP11-822E23.6, ZFYVE9, CKBP1, SPATA31B1P, PCARE, GRIN2B, LRRTM4, RP11-432M8.5, RAB3GAP1, CICP11, ACE3P, KCNN2, HYOU1, ZIC4, ZNF670-ZNF695, FYB2, SLC14A2, AZGP1P1, CFAP92, TTC7B, TLR12P, ANKRD20A19P, KRT71,
GOLM2, SLCO1A2, SLC33A1, RP11-775L16.1, HTR3D, FAM90A2P, RIMBP3, C16orf78, CCDC144NL, LMAN1L, ZDHHC17, UGGT2, IGFL4, DUX4L34, CDH8, TMEM132D, ARL10, LECT2, C12orf60, LINC02914, GOLGA8R, TTC34, EPS15P1, CCDC125, ADGRF5P1,
DNAJB8, RP11-10O17.1, RP11-69H7.2, ZNF646P1, MFRP, ZNF470, ZNF543, AC008132.13, TBC1D29P, SLC22A2, UNC80, USP17L9P, RP11-424E7.6, COL20A1, RP11-766F14.2, GAPDHP53, RAB21, KCNK18, PATE2, ACTL7B, SLC22A12, FBXO21, COG3, CLN8, WDR7,
REXO1L6P, AC105342.1, NPAP1P6, ARFGEF2, ZNF705G, KIAA2012, RP11-536C10.21, B4GALNT2, MTCO1P1, SMAD2, MAPK9, CAPN7, CH507-254M2.6, MOXD2P, BX004987.1, APOL4, ZZZ3, USP17L15, MYCLP2, CACNA1B, CHP2, RP11-548K12.5, NAA30, UBE3A, MTND2P20,
CLUHP11, KNCN, OR9G3P, SPATA31D2P, SEC22C, RP11-726G1.1, AC005034.2, PEG3, ANO5, SPATA31D4, AKR1B15, SDE2, ADAM6, VPS26C, BSNDP4, SERPINA13P, CYB5R5, NTRK3, RLIM, DUX4L17, ENPP4, ILDR2, ZNF24, RGR, FGF13,
RP11-9J18.1, GALR1, RAD23B, HNRNPA1P54, RP11-813B8.1, OR10U1P, BEST3, ANTXRL, ZNF562, ZBED6, ZNF639, SLC2A13, DNAL1, SSR3, HAPSTR1, USP6, CTD-2554C21.2, SIGLEC21P, FAM27E3, PABPC1P8, ZNF200, LIN7C, RP3-359N14.1, FAM90A12, ZNF549,
SPPL2C, DCTN4, KCNB1, RP11-169L17.3, PPP1R26P2, EAF1, RP11-114H7.2, C1QTNF9, DMRTB1, C10orf71, EPB41L5, LPA, NECAP1, EIF2AK3, GALNTL6, MAGT1, DCAF16, MSANTD4, SLC25A46, AC006499.6, GLDCP1, REXO1L1P, ANHX, ALG9, GOLGA8DP

Transcription factor: ZNF229 (zinc finger protein 229)
